# organophosphate response pathway

Organism: Homo sapiens
Source: Rat Genome Database Pathway Ontology annotations
Evidence codes: TAS traceable author statement

Organophosphates (OPs) represent one of the main classes of pesticides. However, they exert serious adverse effects, primarily affecting the cholinergic nervous system. OPs inhibit acetylcholinesterase, the enzyme that hydrolyzes acetylcholine, a major neurotransmitter in the nervous system and periphery.

Genes annotated directly (4):
- ACHE (acetylcholinesterase (Yt blood group)): TAS PMID:24508992
- ALB (albumin): TAS PMID:23261756
- CYP2B6 (cytochrome P450 family 2 subfamily B member 6): TAS PMID:22155227
- PON1 (paraoxonase 1): TAS PMID:19433263

Identifier: PW:0001516
Parent terms: is a toxin and toxicant response pathway
